Relations of Homo sapiens SLC27A1 in curated interaction databases, through Pathway Commons

SLC27A1 interacts with C1orf210 (BioGRID) [PMID 33961781]; C3orf52 (BioGRID) [PMID 33961781]; CA6 (BioGRID) [PMID 33961781]; CD79A (BioGRID) [PMID 33961781]; CHRNA1 (BioGRID) [PMID 33961781]; DGAT2 (BioGRID) [PMID 28890335]; EVA1C (BioGRID) [PMID 33961781]; FFAR1 (BioGRID) [PMID 33961781]; GPR182 (BioGRID) [PMID 33961781]; HNRNPH1 (BioGRID) [PMID 26760575]; INS (BioGRID) [PMID 32457219]; ITM2C (BioGRID) [PMID 33961781]; LDLRAD1 (BioGRID) [PMID 33961781]; LGR4 (BioGRID) [PMID 33961781]; LPAR2 (BioGRID) [PMID 33961781]; MAPT (IntAct) [PMID 35063084]; PBXIP1 (BioGRID) [PMID 33961781]; PEX19 (BioGRID) [PMID 33961781]; PIGH (BioGRID) [PMID 33961781]; RNF4 (BioGRID) [PMID 29180619]; RPE65 (BioGRID) [PMID 20356843]; SLC22A9 (BioGRID) [PMID 33961781]; SLC39A4 (BioGRID) [PMID 33961781]; SYP (BioGRID) [PMID 33961781]; TRIM67 (BioGRID) [PMID 36215168].
SLC27A1 interacts with TSPAN15 (BioGRID) [PMID 33961781]; ZDHHC12 (BioGRID) [PMID 33961781].